histidine transport
Bos taurus, Gene Ontology annotations

The directed movement of histidine, 2-amino-3-(1H-imidazol-4-yl)propanoic acid, into, out of or within a cell, or between cells, by means of some agent such as a transporter or pore.

Identifier: GO:0015817
Parent terms: is a basic amino acid transport
Aspect: biological process
Evidence codes: IBA biological aspect of ancestor

Genes annotated directly (2):
- SLC15A4 (solute carrier family 15 member 4): involved in, IBA
- SLC38A3 (solute carrier family 38 member 3): involved in, IBA
